Organism: Drosophila melanogaster
Source: FlyBase phenotype annotations (phenotypic class, or the anatomical structure affected)

Genes whose perturbation gives this phenotype (1):
- Ero1L (Endoplasmic reticulum oxidoreductin-1-like): Ero1L<23T> PMID:18809725; Ero1L<335QRS> PMID:18809725

Phenotype: dorsal head epidermis
The epidermis of the dorsal region of the embryonic head.
Identifier: FBbt:00015246
Parent terms: is a epidermis; is a anterior ectoderm derivative; part of embryonic dorsal pouch
